# tRNA binding

Organism: Arabidopsis thaliana
Source: Gene Ontology annotations
Aspect: molecular function
Evidence codes: IBA biological aspect of ancestor; IDA direct assay; IEA electronic annotation

Binding to a transfer RNA.

Genes annotated directly (9):
- EIF2 GAMMA (eukaryotic translation initiation factor 2 gamma subunit): contributes to, IBA | enables, IEA
- AT1G76170 (2-thiocytidine tRNA biosynthesis protein, TtcA): enables, IEA; IBA
- AT2G18410 (elongator complex protein): contributes to, IBA
- PSD (ARM repeat superfamily protein): enables, IEA; IBA
- GCN2 (protein kinase family protein): enables, IDA PMID:22672016
- AT4G18330 (Translation elongation factor EF1A/initiation factor IF2gamma family protein): contributes to, IBA | enables, IEA
- ROL5 (repressor of lrx1): enables, IEA; IBA
- AT2G18720 (Translation elongation factor EF1A/initiation factor IF2gamma family protein): contributes to, IBA | enables, IEA
- CTEXP (kinase family with ARM repeat domain-containing protein): enables, IDA

Genes annotated directly: enables, IBA (9):
- ABO1 (IKI3 family protein)
- AT1G36310 (S-adenosyl-L-methionine-dependent methyltransferases superfamily protein)
- AT5G27470 (seryl-tRNA synthetase / serine-tRNA ligase)
- AT5G60590 (DHBP synthase RibB-like alpha/beta domain-containing protein)
- ATKRS-1 (lysyl-tRNA synthetase 1)
- emb1441 (zinc knuckle (CCHC-type) family protein)
- OVA5 (Lysyl-tRNA synthetase, class II)
- SRS (Seryl-tRNA synthetase)
- TRM10

Genes annotated directly: enables, IEA (14):
OVA2, AT5G24840, AT3G59980, AT3G58140, AT4G35910, AT4G10320, AT4G39280, AT2G40660, AT5G17660, AT3G56330, AT1G73180, AT4G13780, TRM11, ERS

Identifier: GO:0000049
Parent terms: is a RNA binding
